GO term: anterograde synaptic vesicle transport
Species: Canis lupus familiaris
Database: Gene Ontology annotations
Description: The directed movement of synaptic vesicle along axonal microtubules from the cell body to the presynapse.
Identifier: GO:0048490
Synonyms: anterograde axonal transport of synaptic vesicle
Parent terms: is a anterograde axonal transport; is a synaptic vesicle transport along microtubule
Aspect: biological process
Evidence codes: IBA biological aspect of ancestor; IEA electronic annotation; ISS sequence or structural similarity

Genes annotated directly (1):
- AP3B1 (adaptor related protein complex 3 subunit beta 1): involved in, IBA; IEA; ISS

Genes annotated directly: involved in, IEA (8):
- AP3D1 (adaptor related protein complex 3 subunit delta 1)
- AP3M1 (adaptor related protein complex 3 subunit mu 1)
- AP3M2 (adaptor related protein complex 3 subunit mu 2)
- AP3S1 (adaptor related protein complex 3 subunit sigma 1)
- AP3S2 (adaptor related protein complex 3 subunit sigma 2)
- BLOC1S1 (biogenesis of lysosomal organelles complex 1 subunit 1)
- BLOC1S2 (biogenesis of lysosomal organelles complex 1 subunit 2)
- BLOC1S4 (biogenesis of lysosomal organelles complex 1 subunit 4)

Genes annotated directly: involved in, IBA; IEA (4):
AP3B2, BLOC1S3, DTNBP1, TRIM46
